Transcription factor: MBD1 (methyl-CpG binding domain protein 1)
Species: Homo sapiens
Database: ChEA3 tissue library, ovary
Content: genes co-expressed with the factor in samples of this tissue

Co-expressed genes (300):
PPP6R1 OGFOD3 TRADD CACTIN METRNL TBC1D22A IQCE ZGPAT FHIP1B SRCAP LTO1 DLGAP4 PPP1R9B SCAP FAM234A CAPN15 MRTFA HEXIM1 MAN2C1 SBF1 MAP3K11 GRK2 TOP3A TRIM56 MAP2K7
KMT2B FZR1 UBE2QL1 MICOS10-NBL1 RNF31 PKD2 FBXO46 ARID5A TCIRG1 MINK1 SIPA1 RP11-261C10.7 TSGA10IP LEMD2 FCER2 PPFIBP2 NPHP4 RP11-820K3.2 POLR2J4 TMEM86A SLC8B1 TMEM94 DGKQ SLC38A10 CHRNA3
TRIM26 RP3-359N14.1 SART1 TPRN D2HGDH PHLDB3 CHD3 LMAN1L RP11-545A16.3 AC079781.8 RP11-345J4.3 PHRF1 AC017104.4 RP11-475I24.7 INKA2 RP11-497J7.2 AP1B1 MTCYBP11 FAM222A RP11-96L14.8 ZBTB4 ABC7-481722F1.1 SPMIP9 RP11-528A10.1 NEU2
IPPKP1 OR5L1 DNM1P30 RABEPKP1 OR4K3 PES1P1 MAPK8IP2 NLK RP1-20N18.4 MTCO1P54 RPS4XP4 RP11-349A22.2 E2F1 TPST2 RP11-529H20.3 MAPK14 RP11-1166P10.6 HSPB9 GS1-388B5.4 ABCD1P4 OR8A2P PSMC1P6 RPL5P1 FAM186B OR11Q1P
RP11-440I14.4 ANKRD54P1 PLA2G7 KCNK16 IGSF21 DUX4L34 TMEM74B PGAP6 ADGRA2 KRT19P3 RP11-74E24.2 RBPMS2P1 GRIN1 AC125238.3 OPN1MW ARL2BPP3 CTRB2 SLC25A44 RP11-30M20.1 BNIP3P20 UPF1 CEACAMP11 SLC25A1P3 RP11-640N20.6 CENPB
NLRC5 TBCD RP4-614C10.5 PARVG DAGLA ASS1P4 EIF4BP8 AC002985.3 TTLL3 LPAR5 RP11-12M9.3 MRPL9P1 TESK1 CTBP1 SGSH ARHGAP27 HSDL1 YBX1P4 PPARGC1B DOCK8-AS1 GIGYF1 OR6N1 TPT1P12 RP11-402P6.9 PPP1R26P4
ACP7 RAI1 ZSCAN18 LZTR1 ZBTB7B RP11-434I12.5 CACNG2 RP11-347C12.3 TMEM191B GAA FKBP4P7 EGR4 RNASE10 SLC35E2A RP11-298C3.2 CCDC88C LRIT2 PRPF40B RPL19P20 KDM4B E2F4 RCC2P5 RPGR HDAC7 STK25
RP11-109P14.2 AC004899.3 SGSM3 TBC1D10C SLC35G5 ERICH4 AC064836.3 ZKSCAN7 HSFX2 TSPY5P H2BC16P PRKCD HAND2 CTD-2550O8.7 LMF2 BRD1 CSK RP11-356O24.1 MICAL1 TADA2B AC020983.5 ANKS1A PABPC1P13 RP4-791K14.2 LRRC25
HRH2 IL40 RP5-988G15.1 CTDP1 BEND3P3 MIGA2 CUL7 RNH1 ZFPM1 ARHGAP36 IGKV1D-12 MYO9B RP11-167N4.5 RP11-292B8.2 PRKCSH SIN3B CLEC16A CTDSP1 SH2B1 TUBBP6 PSAT1P4 CTB-60B18.23 NCOR2 UNGP3 HDAC5
UBTF ABCA7 CSNK1D FCGR2A SETD1B AC000077.2 KLK2 PCGF6 RAPGEF1 S1PR4 PPP1R12C MGAT4B CH17-60O17.7 ST3GAL1P1 MEF2D FTLP10 XRCC3 AC090283.3 GARIN5A VPS18 PCED1B NARS1P2 SYT7 C5AR2 CCM2
NPLOC4 TCAF1P1 TBC1D9B MXD4 RBM8B BRINP1 AC068491.3 RP11-552J9.14 PLEKHM2 NACA2 PRRC2B FBLN2 RP11-76E16.2 DENND4B EIF4A2P5 PCNX3 FRMD8 CUL1P1 FBRS RP11-73M18.11 TNK2 TLN1 CAPN10 LARP1BP2 ANAPC2
RPL7P22 OR1F12P CEP131 FAAP100 CDH26 CDC42BPB CCDC142 FAM193B TRAPPC12 TECPR1 ERG A4GALT PPP6R2 BCAT2 ATP13A1 DHX38 AC136289.1 SIDT2 RNPEPL1 MATCAP1 GS1-590J6.2 TRGV9 RP11-542C16.2 CXXC1 PRAMENP
